GOBP_CELL_CELL_ADHESION_MEDIATED_BY_INTEGRIN
Mus musculus, MSigDB 2026.2.Mm, GO biological process

cell-cell adhesion mediated by integrin

Exact source: GO:0033631

Members (34):
- Ada (adenosine deaminase)
- Adam9 (ADAM metallopeptidase domain 9)
- Ccl5 (C-C motif chemokine ligand 5)
- Cd24a (CD24a antigen)
- Cd3e (CD3 antigen, epsilon polypeptide)
- Cxcl13 (C-X-C motif chemokine ligand 13)
- Dpp4 (dipeptidylpeptidase 4)
- Fermt3 (fermitin family member 3)
- Icam1 (intercellular adhesion molecule 1)
- Icam2 (intercellular adhesion molecule 2)
- Icam4 (intercellular adhesion molecule 4)
- Icam5 (intercellular adhesion molecule 5, telencephalin)
- Itga2b (integrin alpha 2b)
- Itga4 (integrin alpha 4)
- Itga5 (integrin alpha 5 (fibronectin receptor alpha))
- Itgad (integrin, alpha D)
- Itgal (integrin alpha L)
- Itgam (integrin alpha M)
- Itgax (integrin alpha X)
- Itgb1 (integrin beta 1 (fibronectin receptor beta))
- Itgb2 (integrin beta 2)
- Itgb2l (integrin beta 2-like)
- Itgb3 (integrin beta 3)
- L1cam (L1 cell adhesion molecule)
- Npnt (nephronectin)
- Piezo1 (piezo-type mechanosensitive ion channel component 1)
- Plpp3 (phospholipid phosphatase 3)
- Podxl (podocalyxin-like)
- Ptk2 (PTK2 protein tyrosine kinase 2)
- Skap1 (src family associated phosphoprotein 1)
- Swap70 (SWA-70 protein)
- Tcam1 (testicular cell adhesion molecule 1)
- Vcam1 (vascular cell adhesion molecule 1)
- Wnk1 (WNK lysine deficient protein kinase 1)
